# glycine C-acetyltransferase activity

Organism: Xenopus tropicalis
Source: Gene Ontology annotations
Aspect: molecular function
Evidence codes: IEA electronic annotation

Catalysis of the reaction: acetyl-CoA + glycine = L-2-amino-3-oxobutanoate + CoA.

Genes annotated directly (1):
- gcat (glycine C-acetyltransferase): enables, IEA

Identifier: GO:0008890
Parent terms: is a C-acetyltransferase activity; is a amino acid acyltransferase activity
